Organism: Homo sapiens
Source: miEAA, GO Annotations indirect mature

microRNAs (54):
hsa-miR-103a-3p, hsa-miR-1233-5p, hsa-miR-1249-5p, hsa-miR-1273h-5p, hsa-miR-128-3p, hsa-miR-129-1-3p, hsa-miR-129-2-3p, hsa-miR-149-3p, hsa-miR-150-5p, hsa-miR-185-5p, hsa-miR-2116-3p, hsa-miR-218-5p, hsa-miR-221-3p, hsa-miR-26b-5p, hsa-miR-30b-3p, hsa-miR-3122, hsa-miR-335-5p, hsa-miR-3616-3p, hsa-miR-3665, hsa-miR-3689a-3p, hsa-miR-3689b-3p, hsa-miR-3689c, hsa-miR-3913-5p, hsa-miR-4436b-3p, hsa-miR-4463,
hsa-miR-450a-1-3p, hsa-miR-4632-5p, hsa-miR-4713-5p, hsa-miR-4728-5p, hsa-miR-4736, hsa-miR-4747-5p, hsa-miR-4779, hsa-miR-5196-5p, hsa-miR-532-3p, hsa-miR-6077, hsa-miR-6513-5p, hsa-miR-6735-5p, hsa-miR-6778-5p, hsa-miR-6779-5p, hsa-miR-6780a-5p, hsa-miR-6785-5p, hsa-miR-6797-5p, hsa-miR-6799-5p, hsa-miR-6814-5p, hsa-miR-6879-5p, hsa-miR-6883-5p, hsa-miR-7-5p, hsa-miR-7106-5p, hsa-miR-7150, hsa-miR-765,
hsa-miR-7843-5p, hsa-miR-887-5p, hsa-miR-92a-3p, hsa-miR-9500

microRNA set: negative regulation of NMDA glutamate receptor activity (GO:1904782)
